# BMP signaling pathway involved in heart development (GO:0061312)

Organism: Homo sapiens
Source: miEAA, GO Annotations indirect mature

microRNAs (170):
hsa-let-7b-5p, hsa-let-7i-5p, hsa-miR-106a-5p, hsa-miR-106b-3p, hsa-miR-106b-5p, hsa-miR-1197, hsa-miR-1207-3p, hsa-miR-1237-3p, hsa-miR-124-3p, hsa-miR-1247-3p, hsa-miR-1253, hsa-miR-1264, hsa-miR-1277-5p, hsa-miR-1281, hsa-miR-1297, hsa-miR-1304-3p, hsa-miR-130a-3p, hsa-miR-130b-3p, hsa-miR-1343-3p, hsa-miR-139-3p, hsa-miR-148a-3p, hsa-miR-148b-3p, hsa-miR-17-5p, hsa-miR-186-5p, hsa-miR-190a-3p,
hsa-miR-197-3p, hsa-miR-1972, hsa-miR-1976, hsa-miR-19b-3p, hsa-miR-200c-3p, hsa-miR-203a-3p, hsa-miR-204-5p, hsa-miR-20a-5p, hsa-miR-20b-5p, hsa-miR-211-5p, hsa-miR-223-5p, hsa-miR-23a-5p, hsa-miR-23b-5p, hsa-miR-25-3p, hsa-miR-26a-5p, hsa-miR-26b-5p, hsa-miR-29a-5p, hsa-miR-301a-3p, hsa-miR-301b-3p, hsa-miR-302f, hsa-miR-3133, hsa-miR-3140-3p, hsa-miR-3153, hsa-miR-3192-3p, hsa-miR-32-5p,
hsa-miR-335-5p, hsa-miR-338-3p, hsa-miR-342-5p, hsa-miR-34a-3p, hsa-miR-34c-3p, hsa-miR-3609, hsa-miR-3616-5p, hsa-miR-363-3p, hsa-miR-365a-3p, hsa-miR-3666, hsa-miR-367-3p, hsa-miR-3689d, hsa-miR-377-5p, hsa-miR-384, hsa-miR-3920, hsa-miR-3924, hsa-miR-4263, hsa-miR-4279, hsa-miR-4295, hsa-miR-431-5p, hsa-miR-4310, hsa-miR-4463, hsa-miR-4465, hsa-miR-4485-5p, hsa-miR-450a-1-3p,
hsa-miR-450b-3p, hsa-miR-4521, hsa-miR-454-3p, hsa-miR-455-3p, hsa-miR-4638-3p, hsa-miR-4650-5p, hsa-miR-4651, hsa-miR-4664-5p, hsa-miR-4671-3p, hsa-miR-4695-3p, hsa-miR-4713-3p, hsa-miR-4722-3p, hsa-miR-4755-5p, hsa-miR-4762-3p, hsa-miR-4772-3p, hsa-miR-4799-5p, hsa-miR-499a-3p, hsa-miR-499b-3p, hsa-miR-5006-3p, hsa-miR-5011-5p, hsa-miR-505-3p, hsa-miR-510-3p, hsa-miR-511-3p, hsa-miR-5197-3p, hsa-miR-519d-3p,
hsa-miR-526b-3p, hsa-miR-548ah-5p, hsa-miR-548az-5p, hsa-miR-548l, hsa-miR-548n, hsa-miR-548t-5p, hsa-miR-5571-3p, hsa-miR-5584-5p, hsa-miR-5585-3p, hsa-miR-5692a, hsa-miR-573, hsa-miR-574-5p, hsa-miR-576-5p, hsa-miR-580-3p, hsa-miR-608, hsa-miR-6080, hsa-miR-6086, hsa-miR-6134, hsa-miR-619-5p, hsa-miR-623, hsa-miR-638, hsa-miR-6506-5p, hsa-miR-6513-3p, hsa-miR-656-3p, hsa-miR-660-3p,
hsa-miR-6727-3p, hsa-miR-6733-5p, hsa-miR-6736-3p, hsa-miR-6737-5p, hsa-miR-6739-5p, hsa-miR-6742-3p, hsa-miR-6747-3p, hsa-miR-6747-5p, hsa-miR-6750-5p, hsa-miR-6756-5p, hsa-miR-6766-5p, hsa-miR-6770-5p, hsa-miR-6783-3p, hsa-miR-6787-3p, hsa-miR-6791-3p, hsa-miR-6802-3p, hsa-miR-6812-5p, hsa-miR-6816-3p, hsa-miR-6819-5p, hsa-miR-6822-5p, hsa-miR-6829-3p, hsa-miR-6832-3p, hsa-miR-6851-5p, hsa-miR-6852-5p, hsa-miR-6867-5p,
hsa-miR-6880-5p, hsa-miR-6890-3p, hsa-miR-7155-5p, hsa-miR-7157-5p, hsa-miR-765, hsa-miR-766-5p, hsa-miR-769-3p, hsa-miR-7847-3p, hsa-miR-7975, hsa-miR-7977, hsa-miR-8055, hsa-miR-8062, hsa-miR-8080, hsa-miR-8485, hsa-miR-885-3p, hsa-miR-92a-3p, hsa-miR-92b-3p, hsa-miR-93-5p, hsa-miR-95-5p, hsa-miR-9500
